# Positive Regulation of Protein Metabolic Process (GO:0051247)

Organism: Homo sapiens
Source: Enrichr library GO Biological Process 2026
Set type: genes annotated to a Gene Ontology biological process
Resource: http://www.geneontology.org/

Genes (197):
PRKDC, CPEB3, ABCF1, KLF4, FAF1, CD28, ERBB2, RNF41, RPL26, HNRNPD, SNF8, LYN, NKD1, ZCCHC4, VIP, PRMT1, IL17F, NIBAN1, MTPN, DACT1, KLF2, RDX, RANBP9, FXR1, C4BPA,
PYM1, UPF3B, GUF1, ATP5IF1, EIF4G1, LARP4B, HDAC2, ROCK2, IL18, NSUN5, THBS1, EIF4G3, TLR9, HSP90AA1, EIF3C, ABCA2, RPS4X, PRR16, AGER, BCL10, FXR2, AURKAIP1, CASP8, RIGI, STX5,
IDE, BAD, LARP1B, BAK1, LILRA2, MSN, PRKN, DAB2IP, AKT1, CREBRF, RAB7A, ASB5, YTHDF1, EFNA3, EIF3E, LARP4, RAB1B, APC, APOE, FADD, PSEN1, SLC25A37, YTHDF3, UHRF1, OAZ3,
CTSC, UPF3A, PICALM, VPS35, CARD9, CSNK2A3, RAB1A, CAPN3, WNT7A, PAEP, MTOR, CUL4A, EIF6, CSDE1, SORL1, DDX3X, DDRGK1, BCL3, DCAF1, IL1B, RHBDD1, AXIN1, CSNK2A1, PCIF1, TENT5B,
CLN6, STUB1, ASPH, PLK2, OAZ1, OTUD6B, GPC3, APP, INHBA, UFL1, METTL3, CYFIP2, PPP2R3A, EFNA1, PABPC1L, EIF4A3, OAZ2, NEDD4, IL23A, OGT, PLD1, WFS1, IL23R, METTL5, METTL14,
PLXNB2, CHRNA7, FOXO1, IL17D, NSF, TNFSF12, RPL5, AMER1, TFR2, CIRBP, ASB9, SEC22B, TBC1D10A, PERP, AGO2, ELAVL1, FMR1, ABCB10, VGLL4, RBM3, EPHA4, RILP, TRIM32, LDB1, TIPARP,
RPS6KB1, USP8, ASB11, C4BPB, SSB, UBXN2A, MAPK7, IST1, MAP2K5, NAT10, CLU, DTL, EGLN2, FGFR4, PLA2G10, GSK3A, WNT5A, SLC6A9, DAOA, ZNF268, RBX1, GSK3B, CSF1, RPS27L, IL6,
VPS28, MAPK8, CDKN1B, LARP1, TNFAIP3, IL12B, DDB1, TNF, VCP, CD80, CD86, PASK, BARD1, EZR, VPS11, EEF2, SAMD4A, ISL1, POLDIP3, TGFB1, NDUFA13, ATG7
